Organism: Candidozyma auris
Source: Gene Ontology annotations
Aspect: biological process
Evidence codes: IEA electronic annotation

Genes annotated directly: acts upstream of or within, IEA (4):
B9J08_000140, B9J08_001351, B9J08_003005, B9J08_004646

GO term: mitochondrial electron transport, cytochrome c to oxygen
The transfer of electrons from cytochrome c to oxygen that occurs during oxidative phosphorylation, mediated by the multisubunit enzyme known as complex IV.
Identifier: GO:0006123
Parent terms: is a aerobic electron transport chain; part of mitochondrial ATP synthesis coupled electron transport
